Disease: metabolic dysfunction-associated steatotic liver disease
Species: Rattus norvegicus
Database: Alliance of Genome Resources disease annotations
Description: A steatotic liver disease characterized by at least one of five specified cardiometabolic risk factors and no other discernible cause with normal to no alcohol use. The five cardiometabolic risk factors are: (1) higher than normal body mass index or waist circumference; (2) higher than normal serum glucose or glycated hemoglobin level, or type 2 diabetes; (3) higher than normal blood pressure or hypertensive treatment; (4) higher than normal plasma triglycerides or lipid lowering treatment; and (5) lower than normal plasma high-density lipoprotein cholesterol.
Identifier: DOID:0080208
Synonyms: MAFLD; MASLD; metabolic-associated fatty liver disease; metabolic dysfunction-associated fatty liver disease; metabolic dysfunction-related steatotic liver disease; NAFL
Parent terms: is a steatotic liver disease
Child terms with annotated genes: metabolic dysfunction-associated steatohepatitis (64)
Evidence codes: IDA direct assay; IEA electronic annotation; IEP expression pattern; IMP mutant phenotype

Associated genes (141):
- Abcb1a (ATP binding cassette subfamily B member 1A): marker, IEP PMID:22112382
- Abcb1b (ATP-binding cassette, sub-family B member 1B): marker, IEP PMID:22112382
- Abcc2 (ATP binding cassette subfamily C member 2): implicated via orthology, IEA based on ABCC2 (Hsa)
- Abcc3 (ATP binding cassette subfamily C member 3): marker, IEP PMID:22112382
- Abcg5 (ATP binding cassette subfamily G member 5): marker, IEP PMID:23117815
- Abcg8 (ATP binding cassette subfamily G member 8): marker, IEP PMID:23117815
- Acaca (acetyl-CoA carboxylase alpha): marker, IEP PMID:26394137
- Acacb (acetyl-CoA carboxylase beta): marker, IEP PMID:26394137
- Acadm (acyl-CoA dehydrogenase medium chain): marker, IEP PMID:23076603
- Acadvl (acyl-CoA dehydrogenase, very long chain): marker, IEP PMID:22569299; IEP PMID:23076603
- Aco1 (aconitase 1): implicated, IDA PMID:23805238
- Actb (actin, beta): implicated, IDA PMID:25282656
- Adamts13 (ADAM metallopeptidase with thrombospondin type 1 motif, 13): marker, IEP PMID:19652891
- Adipoq (adiponectin, C1Q and collagen domain containing): marker via orthology, IEA based on ADIPOQ (Hsa) | implicated via orthology, IEA based on ADIPOQ (Hsa) | marker, IEP PMID:21255792; IEP PMID:22152320; IEP PMID:30186875
- Adipor2 (adiponectin receptor 2): marker via orthology, IEA based on ADIPOR2 (Hsa) | implicated via orthology, IEA based on ADIPOR2 (Hsa) | marker, IEP PMID:25536648; IEP PMID:17006986; IEP PMID:26770322
- Adrb3 (adrenoceptor beta 3): implicated via orthology, IEA based on ADRB3 (Hsa)
- Ahcy (adenosylhomocysteinase): implicated via orthology, IEA based on ahcy (Dre)
- Akt1 (AKT serine/threonine kinase 1): implicated via orthology, IEA based on AKT1 (Hsa) | marker, IEP PMID:30186875
- Aldh1l2 (aldehyde dehydrogenase 1 family, member L2): implicated via orthology, IEA based on Aldh1l2 (Mmu)
- Aldh2 (aldehyde dehydrogenase 2 family member): implicated via orthology, IEA based on ALDH2 (Hsa)
- Apoe (apolipoprotein E): implicated, IDA PMID:21184788
- Atg7 (autophagy related 7): marker, IEP PMID:31787541
- Atp5f1a (ATP synthase F1 subunit alpha): implicated, IDA PMID:25222487
- Azgp1 (alpha-2-glycoprotein 1, zinc-binding): marker, IEP PMID:27982256
- Becn1 (beclin 1): marker, IEP PMID:31787541
- Ca3 (carbonic anhydrase 3): marker, IEP PMID:35108454
- Ccl12 (C-C motif chemokine ligand 12): marker via orthology, IEA based on CCL2 (Hsa)
- Ccl2 (C-C motif chemokine ligand 2): marker, IEP PMID:25813056 | marker via orthology, IEA based on CCL2 (Hsa)
- Ccl5 (C-C motif chemokine ligand 5): marker via orthology, IEA based on CCL5 (Hsa) | marker, IEP PMID:27639593 | implicated, IMP PMID:27639593
- Ccr2 (C-C motif chemokine receptor 2): implicated via orthology, IEA based on CCR2 (Hsa)
- Cd163 (CD163 molecule): marker via orthology, IEA based on CD163 (Hsa)
- Col1a1 (collagen type I alpha 1 chain): implicated, IDA PMID:17241878
- Cyp2e1 (cytochrome P450, family 2, subfamily e, polypeptide 1): marker, IEP PMID:25317811
- Dgat2 (diacylglycerol O-acyltransferase 2): implicated via orthology, IEA based on DGAT2 (Hsa) | marker, IEP PMID:24166662; IEP PMID:26394137
- Ezh2 (enhancer of zeste 2 polycomb repressive complex 2 subunit): marker, IEP PMID:24351808
- Fasn (fatty acid synthase): marker, IEP PMID:26394137
- Foxo1 (forkhead box O1): implicated, IMP PMID:30186875
- Fto (FTO, alpha-ketoglutarate dependent dioxygenase): marker, IEP PMID:23329013
- G6pd (glucose-6-phosphate dehydrogenase): marker, IEP PMID:20211032
- Ggt1 (gamma-glutamyltransferase 1): marker via orthology, IEA based on GGT1 (Hsa)
- Gpam (glycerol-3-phosphate acyltransferase, mitochondrial): marker, IEP PMID:26394137
- Gpt (glutamic--pyruvic transaminase): marker via orthology, IEA based on GPT (Hsa)
- Gpt2 (glutamic--pyruvic transaminase 2): marker via orthology, IEA based on GPT2 (Hsa)
- Gsr (glutathione-disulfide reductase): marker, IEP PMID:24622831
- Gstk1 (glutathione S-transferase kappa 1): marker, IEP PMID:28849192
- Hadha (hydroxyacyl-CoA dehydrogenase trifunctional multienzyme complex subunit alpha): marker, IEP PMID:24782632
- Hamp (hepcidin antimicrobial peptide): marker via orthology, IEA based on HAMP (Hsa) | marker, IEP PMID:28051796; IEP PMID:29871592
- Hfe (homeostatic iron regulator): implicated via orthology, IEA based on HFE (Hsa)
- Hmgcr (3-hydroxy-3-methylglutaryl-CoA reductase): marker, IEP PMID:19913842; IEP PMID:23117815
- Hp (haptoglobin): marker via orthology, IEA based on HP (Hsa) | marker, IEP PMID:21806828
- Htr2a (5-hydroxytryptamine receptor 2A): marker via orthology, IEA based on HTR2A (Hsa)
- Htr2b (5-hydroxytryptamine receptor 2B): marker via orthology, IEA based on HTR2B (Hsa)
- Ide (insulin degrading enzyme): marker, IEP PMID:26576191
- Ifgga2l1 (interferon-gamma-inducible GTPase 2 like 1): implicated via orthology, IEA based on Iigp1c (Mmu)
- Ifna12l (interferon alpha 12 like): marker via orthology, IEA based on IFNA2 (Hsa)
- Ifna4 (interferon, alpha 4): marker via orthology, IEA based on IFNA2 (Hsa)
- Ifna4l1 (interferon, alpha 4 like 1): marker via orthology, IEA based on IFNA2 (Hsa)
- Ifna5 (interferon, alpha 5): marker via orthology, IEA based on IFNA2 (Hsa)
- Igf1 (insulin-like growth factor 1): marker, IEP PMID:24275070
- Igf1r (insulin-like growth factor 1 receptor): marker, IEP PMID:24275070
- Igfbp7 (insulin-like growth factor binding protein 7): marker, IEP PMID:31805951
- Il10 (interleukin 10): marker via orthology, IEA based on IL10 (Hsa)
- Il13 (interleukin 13): marker via orthology, IEA based on IL13 (Hsa)
- Il18 (interleukin 18): marker via orthology, IEA based on IL18 (Hsa) | marker, IEP PMID:24006666
- Il1b (interleukin 1 beta): implicated via orthology, IEA based on IL1B (Hsa)
- Il1rn (interleukin 1 receptor antagonist): marker via orthology, IEA based on IL1RN (Hsa)
- Il6 (interleukin 6): marker via orthology, IEA based on IL6 (Hsa)
- Insr (insulin receptor): marker, IEP PMID:29325294 | implicated, IMP PMID:28468951
- Irs1 (insulin receptor substrate 1): marker, IEP PMID:20846698
- Irs2 (insulin receptor substrate 2): marker, IEP PMID:20846698
- Jak2 (Janus kinase 2): implicated, IDA PMID:18782535
- Krt18 (keratin 18): marker via orthology, IEA based on KRT18 (Hsa) | marker, IEP PMID:30149902; IEP PMID:29989845
- Lep (leptin): marker, IEP PMID:30052309; IEP PMID:20476641 | marker via orthology, IEA based on LEP (Hsa) | implicated via orthology, IEA based on Lep (Mmu)
- Lepr (leptin receptor): implicated via orthology, IEA based on LEPR (Hsa); IEA based on LEPR (Hsa), Lepr (Mmu)
- LOC120103158 (interferon alpha-12-like): marker via orthology, IEA based on IFNA2 (Hsa)
- LOC120103159 (interferon alpha-12-like): marker via orthology, IEA based on IFNA2 (Hsa)
- LOC120103160 (interferon alpha-12-like): marker via orthology, IEA based on IFNA2 (Hsa)
- LOC120103161 (interferon alpha-12-like): marker via orthology, IEA based on IFNA2 (Hsa)
- LOC120103162 (interferon alpha-1-like): marker via orthology, IEA based on IFNA2 (Hsa)
- Lpl (lipoprotein lipase): implicated, IDA PMID:30214514 | marker, IEP PMID:27978932
- Mapk8 (mitogen-activated protein kinase 8): marker, IEP PMID:24404139; IEP PMID:27909723
- Mfn2 (mitofusin 2): marker, IEP PMID:26401075
- Mir122 (microRNA 122): marker via orthology, IEA based on MIR122 (Hsa)
- Mir155 (microRNA 155): marker via orthology, IEA based on MIR155 (Hsa)
- Mir20a (microRNA 20a): marker, IEP PMID:30030064 | marker via orthology, IEA based on MIR20A (Hsa)
- Mir34a (microRNA 34a): marker via orthology, IEA based on MIR34A (Hsa)
- Mlxipl (MLX interacting protein-like): marker, IEP PMID:26394137
- Mlycd (malonyl-CoA decarboxylase): marker, IEP PMID:26394137
- Mthfr (methylenetetrahydrofolate reductase): implicated via orthology, IEA based on MTHFR (Hsa)
- Mttp (microsomal triglyceride transfer protein): implicated via orthology, IEA based on MTTP (Hsa)
- Nampt (nicotinamide phosphoribosyltransferase): marker, IEP PMID:27982256
- Nfe2l2 (NFE2 like bZIP transcription factor 2): implicated, IDA PMID:23592516
- Ngf (nerve growth factor): marker via orthology, IEA based on NGF (Hsa)
- Nlrp3 (NLR family, pyrin domain containing 3): implicated via orthology, IEA based on Nlrp3 (Mmu)
- Nqo1 (NAD(P)H quinone dehydrogenase 1): marker, IEP PMID:28932253
- Nr1h4 (nuclear receptor subfamily 1, group H, member 4): marker, IEP PMID:23117815; IEP PMID:30257410
- Nts (neurotensin): marker via orthology, IEA based on NTS (Hsa)
- Pgrmc1 (progesterone receptor membrane component 1): implicated via orthology, IEA based on Pgrmc1 (Mmu)
- Phyh (phytanoyl-CoA 2-hydroxylase): marker, IEP PMID:29031784
- Pklr (pyruvate kinase L/R): marker, IEP PMID:26394137
- Pla2g7 (phospholipase A2 group VII): marker via orthology, IEA based on PLA2G7 (Hsa)
- Plin1 (perilipin 1): implicated via orthology, IEA based on Lsd2 (Dme)
- Plin2 (perilipin 2): implicated via orthology, IEA based on Lsd2 (Dme)
- Plin5 (perilipin 5): implicated via orthology, IEA based on Lsd2 (Dme)
- Pnpla3 (patatin like domain 3, 1-acylglycerol-3-phosphate O-acyltransferase): implicated via orthology, IEA based on PNPLA3 (Hsa), Pnpla3 (Mmu); IEA based on PNPLA3 (Hsa)
- Pon2 (paraoxonase 2): marker, IEP PMID:22536512
- Ppargc1a (PPARG coactivator 1 alpha): implicated via orthology, IEA based on PPARGC1A (Hsa) | implicated, IDA PMID:21373642 | marker, IEP PMID:26394137
- Ppargc1b (PPARG coactivator 1 beta): marker, IEP PMID:26394137
- Ppdpf (pancreatic progenitor cell differentiation and proliferation factor): implicated via orthology, IEA based on Ppdpf (Mmu)
- Psmd7 (proteasome 26S subunit, non-ATPase 7): implicated via orthology, IEA based on Rpn8 (Dme)
- Rarres2 (retinoic acid receptor responder 2): marker via orthology, IEA based on RARRES2 (Hsa) | marker, IEP PMID:23507574
- Retn (resistin): marker, IEP PMID:20560816
- Samm50 (SAMM50 sorting and assembly machinery component): implicated via orthology, IEA based on SAMM50 (Hsa)
- Scd (stearoyl-CoA desaturase): marker, IEP PMID:26394137
- Serpine1 (serpin family E member 1): marker via orthology, IEA based on SERPINE1 (Hsa)
- Sidt2 (SID1 transmembrane family, member 2): implicated via orthology, IEA based on Sidt2 (Mmu)
- Sirt1 (sirtuin 1): marker, IEP PMID:17498258 | marker via orthology, IEA based on SIRT1 (Hsa)
- Sirt2 (sirtuin 2): implicated, IDA PMID:22327056
- Sirt3 (sirtuin 3): implicated, IDA PMID:22327056
- Sirt4 (sirtuin 4): marker, IEP PMID:20651844
- Sirt6 (sirtuin 6): marker, IEP PMID:21373642
- Slc22a4 (solute carrier family 22 member 4): marker, IEP PMID:32429274
- Slc22a5 (solute carrier family 22 member 5): marker, IEP PMID:32429274
- Slc27a1 (solute carrier family 27 member 1): implicated via orthology, IEA based on Fatp2 (Dme)
- Sod2 (superoxide dismutase 2): implicated via orthology, IEA based on SOD2 (Hsa)
- Srebf1 (sterol regulatory element binding transcription factor 1): implicated via orthology, IEA based on SREBF1 (Hsa) | marker, IEP PMID:26394137
- Stat3 (signal transducer and activator of transcription 3): implicated, IDA PMID:18782535
- Tfrc (transferrin receptor): marker, IEP PMID:23805238
- Tg (thyroglobulin): implicated via orthology, IEA based on TG (Hsa)
- Tlr2 (toll-like receptor 2): marker, IEP PMID:33770523
- Tlr4 (toll-like receptor 4): marker, IEP PMID:23301938; IEP PMID:25413054
- Tlr9 (toll-like receptor 9): marker via orthology, IEA based on TLR9 (Hsa)
- Tnf (tumor necrosis factor): marker, IEP PMID:25219124; IEP PMID:19034968 | marker via orthology, IEA based on TNF (Hsa)
- Ube2a (ubiquitin-conjugating enzyme E2A): implicated via orthology, IEA based on Ubc6 (Dme)
- Ube2b (ubiquitin-conjugating enzyme E2B): implicated via orthology, IEA based on Ubc6 (Dme)
- Ubr1 (ubiquitin protein ligase E3 component n-recognin 1): implicated via orthology, IEA based on Ubr1 (Dme)
- Ubr2 (ubiquitin protein ligase E3 component n-recognin 2): implicated via orthology, IEA based on Ubr1 (Dme)
- Ucp2 (uncoupling protein 2): implicated, IDA PMID:21359922 | marker via orthology, IEA based on UCP2 (Hsa) | marker, IEP PMID:18543254
- Vdr (vitamin D receptor): marker via orthology, IEA based on VDR (Hsa)
- Xbp1 (X-box binding protein 1): marker, IEP PMID:26394137
- Zmpste24 (zinc metallopeptidase STE24): implicated via orthology, IEA based on STE24 (Sce)

Further genes annotated to more specific terms (43):
- Acer3 (alkaline ceramidase 3)
- Adra2a (adrenoceptor alpha 2A)
- Amfr (autocrine motility factor receptor)
- Apoa1 (apolipoprotein A1)
- Atg12 (autophagy related 12)
- Atg5 (autophagy related 5)
- Birc3 (baculoviral IAP repeat-containing 3)
- Bnip3l (BCL2 interacting protein 3 like)
- Cd68 (Cd68 molecule)
- Chit1 (chitinase 1)
- Cldn1 (claudin 1)
- Cpt1a (carnitine palmitoyltransferase 1A)
- Cxcl10 (C-X-C motif chemokine ligand 10)
- Cyp27a1 (cytochrome P450, family 27, subfamily a, polypeptide 1)
- Cyp7a1 (cytochrome P450 family 7 subfamily A member 1)
- Gpbar1 (G protein-coupled bile acid receptor 1)
- Hspa5 (heat shock protein family A (Hsp70) member 5)
- Icam1 (intercellular adhesion molecule 1)
- Irf5 (interferon regulatory factor 5)
- Kif12 (kinesin family member 12)
- Lbp (lipopolysaccharide binding protein)
- Mc4r (melanocortin 4 receptor)
- Mir21 (microRNA 21)
- Mir221 (microRNA 221)
- Mir222 (microRNA 222)
- Mir223 (microRNA 223)
- Nfkb1 (nuclear factor kappa B subunit 1)
- Nos2 (nitric oxide synthase 2)
- Nox4 (NADPH oxidase 4)
- Nwd1 (NACHT and WD repeat domain containing 1)
- Pck1 (phosphoenolpyruvate carboxykinase 1)
- Pdgfrb (platelet derived growth factor receptor beta)
- Pink1 (PTEN induced kinase 1)
- Prkn (parkin RBR E3 ubiquitin protein ligase)
- Ripk3 (receptor-interacting serine-threonine kinase 3)
- Serpinf1 (serpin family F member 1)
- Smad4 (SMAD family member 4)
- Sod1 (superoxide dismutase 1)
- Sphk2 (sphingosine kinase 2)
- Timp1 (TIMP metallopeptidase inhibitor 1)
- Ubd (ubiquitin like modifier D)
- Ulk1 (unc-51 like autophagy activating kinase 1)
- Vwf (von Willebrand factor)
